Organism: Homo sapiens
Source: CellMarker 2.0
Tissue: Heart muscle
Condition: normal

Marker genes (3):
- IL17A (interleukin 17A): experiment (PMID 34870762)
- Tcrg-V6: experiment (PMID 34870762)
- Trdv4: experiment (PMID 34870762)

Cell type: Gamma delta(γδ) T cell, Heart muscle
Cell Ontology: CL:0000798
Papers: Single-cell transcriptomic identified HIF1A as a target for attenuating acute rejection after heart transplantation. Basic research in cardiology 2021 (PMID 34870762)
